Gene list: Coloboma of optic papilla
Species: Homo sapiens
Database: Enrichr library Rare Diseases GeneRIF ARCHS4 Predictions
Set type: genes associated with a disease
Resource: https://www.ncbi.nlm.nih.gov/gene/about-generif

Genes (200):
RAB7B, ACP5, CCL2, FTL, METRNL, SOCS1, CDC42BPB, MYH10, PTPRS, FNIP2, AMPD3, LILRB5, NECTIN2, CDKN1A, RBP1, FAM20C, ICAM1, SOD2, KIAA1549L, ASAP1, TRAF1, NINJ1, SPSB1, LACTB, TOMM70,
CLEC5A, FAM219A, CD276, TNIP3, GPR84, C1QA, GRAMD1A, TOM1, ACOD1, TICAM1, RNASE1, PLD3, EAF1, ZC3H12A, ARHGEF11, IQCK, AFF4, TBC1D16, CD163, CCNJ, NIPAL4, NXN, OSGIN1, CD68, AGPAT4,
NRP2, SDC2, DRAM1, NEURL3, NPC2, ARID4B, CD274, SPHK1, CD40, NR1H3, KMO, IL27, SAMD4A, LRRN1, ZNF618, IRAK2, CCL3L3, CHST3, SLC2A6, DNAJB5, TPRA1, CHST7, PCBP4, RHOU, ARHGEF10L,
INSIG1, IL1B, ACP2, CCL3, FLVCR2, VANGL2, UBTD2, BICD2, RASL11A, TLE1, LILRB4, TNIP1, SKA2, PLAUR, TRIP10, B4GALT5, CDH2, STAB1, EHD1, MSC, IL10, CCRL2, LAMP1, TENM3, GM2A,
SPAG9, TMEM51, HYCC2, DPYSL3, MMP14, RIGI, PLTP, PLEKHM2, CXCL3, GADD45G, PFKFB3, LSS, SERPINB2, SLAMF7, MMP9, DAGLA, CTSL, TNFSF9, IER3, VAT1, VSIG4, RGL1, C1QC, TEAD2, CLCF1,
EPOP, DOT1L, TTYH3, FOLR2, PIM3, ADGRL2, EPB41L3, HS6ST3, TNF, RP11-93I21.2, ARHGAP31, SALL1, PPARD, OR6R2P, ADAMTS7, CEBPB, PLA2G7, PTX3, SNX25, SOCS3, EMILIN2, OLFML2B, RP11-804H8.5, ADM, LGMN,
LRRC17, BRWD1, DHCR24, SLC15A3, PTPN1, ADORA2A, NKAIN1, EFCAB7, AGAP3, ABTB2, EPHB2, PLXNA1, COL23A1, CTSZ, CBARP, FFAR3, LHFPL2, RNF19B, MEX3D, RCOR2, CDK16, FGFR1, HSD11B1, PDGFB, CYP27B1,
TSPAN11, CYP1B1, PANX1, ABCD1, DCHS1, SEMA6B, ACVR2B, FAM120B, MICALL1, FSCN1, SRC, FUCA1, SMAD7, SIGLEC1, WI2-1896O14.1, POU3F3, GLI3, PLBD2, PTGS2, CTSB, IL1RN, TKTL1, SMARCA1, CCR5, MEIS3
